# positive regulation of cellular protein localization (GO:1903829)

Organism: Caenorhabditis elegans
Source: WormEnrichr library GO Biological Process AutoRIF
Set type: genes linked to the term through PubMed papers that mention both

Genes (22):
pph-6, pos-1, wrm-1, pie-1, mig-5, nmy-2, zif-1, apr-1, lin-5, mex-3, unc-33, hsf-1, pmk-1, gpr-1, vab-3, spn-4, dsh-2, mex-6, saps-1, mex-5, lig-4, sys-1
